# cytokine activity (GO:0005125)

Organism: Drosophila melanogaster
Source: FlyEnrichr library GO Molecular Function 2018
Set type: genes annotated to a Gene Ontology molecular function

Genes (17):
Gbp2 CG14069 Gbp3 CG12517 scw gbb upd2 dpp upd3 Gbp1 myo daw mav upd1 spz Diedel Actbeta
